Organism: Rattus norvegicus
Source: Gene Ontology annotations
Aspect: molecular function
Evidence codes: IEA electronic annotation; ISO sequence orthology; ISS sequence or structural similarity

Genes annotated directly (3):
- Ip6k2: enables, ISS; IEA; ISO
- Ppip5k1 (diphosphoinositol pentakisphosphate kinase 1): enables, ISS; ISO
- Ip6k1: enables, IEA

GO term: inositol hexakisphosphate 5-kinase activity
Catalysis of the reaction: 1D-myo-inositol hexakisphosphate + ATP = 5-diphospho-1D-myo-inositol 1,2,3,4,6-pentakisphosphate + ADP.
Identifier: GO:0000832
Synonyms: ATP:1D-myo-inositol-hexakisphosphate 5-phosphotransferase activity
Parent terms: is a inositol hexakisphosphate kinase activity
